Organism: Homo sapiens
Source: Enrichr library Rummagene signatures
Set type: gene sets mined from supplementary tables of open-access papers
Resource: https://rummagene.com/

Labelled up (414):
UNKL, ABCC3, RGS20, EVPL, ALDH1A3, DCP2, RAB40B, ABCF2-H2BK1, MORF4L1, RABL2B, CASP4, CABYR, POMT1, DVL3, UBR4, LCOR, FHIP2A, CLIC6, IL12A, ODF2L, APOLD1, GRAMD2B, PSMB8, AKR1C3, IFITM2,
ERLIN2, CMAS, ANXA10, RIOK3, PTGR1, NSMF, CDR2L, ATP1B1, SKIC2, LPAR1, ALDH3B1, SEC24C, AZIN1, VIPR1, DUSP6, DNAL1, GABARAPL1, CASP7, MRPL36, ATG4A, TMEM120A, SEC23B, MVP, PACSIN2, H2AC8,
TFPT, LEPROT, ADM, RAB40AL, GPSM1, MSLN, PLEKHB2, ARFGAP2, TRPT1, TADA3, CETN2, CASP5, NCF2, WDR19, NFKB2, DKK1, STX3, PDP1, RBKS, PUDP, COL8A1, TTC12, PLK2, SGK1, MAPRE3,
NEK6, MYL12B, KISS1, TRIP6, CHMP5, ACSS2, GARRE1, ALDH3A1, PEX11B, SQSTM1, ATP6V1F, COASY, DKK3, CPEB4, D2HGDH, DPH3, PLIN3, NRBP1, UBASH3B, TPM1, MAN2A1, SPTAN1, SEZ6L2, NR2F2, POLR1C,
F3, GDI1, SLC25A20, BAK1, IFI27, IFT88, REEP6, SMARCA2, TDO2, ENTR1, RND3, TAP1, RGL1, PHAX, CAP2, CBR1, TTC4, SDSL, COPS8, SERPINE1, PTPRR, RILPL1, CRY1, APOBEC3D, SAMM50,
ISCA1, GDF15, COL4A1, DYNC2LI1, CPT2, BCCIP, SEC14L1, ZNF438, RTCA, PDHX, EHBP1L1, OSCP1, SLC4A1AP, COQ10B, BPHL, DRG1, ADGRF1, RNF167, DYSF, ETFDH, PSMC4, ANXA8L1, NME3, MX1, MX2,
TDG, CNKSR3, IFI27L2, SHC1, SERPINB1, SOWAHC, FNBP1, CPA3, CNN3, IKBKG, TMEM134, FST, RNF149, H2AC4, DDAH1, CUTC, PLAC8, SRXN1, DUSP14, SECISBP2L, AKR1B15, ATP6V0B, TBC1D4, IFI30, PPIC,
LAYN, CDK10, ARL2BP, CMIP, CEBPD, SELENOM, EMC6, MORN2, ZSCAN18, KRT80, LIMCH1, ANKRD13C, OPLAH, NCOA3, KCTD10, BSDC1, ANKRD37, APOBEC3G, SLC12A4, GCLM, CSNK1D, TXNRD2, POLD4, PIR, RGS7,
TPRG1L, UBXN11, VPS25, SGSH, CLIC3, OSGIN1, ABCF2, MLX, LMLN, TICAM1, TGIF1, DPH3P1, NECAB3, CSTF3, ABCA1, LACTB, CAVIN2, CPA4, THBS1, TALDO1, IFNGR2, NECAP2, PHLDA1, LY96, SRGN,
PLD3, AKIRIN1, LGALS8, PPP3CB, PANX2, NOL3, TSC1, IFITM3, DNTTIP1, OMA1, KATNAL1, NXN, SH3BP4, RAB11FIP1, EFEMP1, CORO2A, SP110, EIF2S3, IL1RAPL1, MYL12A, TFAP2C, ACOT7, CCDC24, PROCR, CDK5,
ENC1, ALDH2, SH3RF1, ROPN1L, RIT1, MED31, APOBEC3H, STK3, BFSP1, PSENEN, GSTM4, APOBEC3B, CSF2RA, DUSP1, SPSB2, LARP4, TMEM175, KIF3B, SPTBN1, SCO2, RABL2A, DFFA, CHPF, MAP1B, LRWD1,
PLSCR3, TMEM156, INPP5E, ADGRF5, STAT1, AKR1B10, UNC50, SERTAD4, CUL4B, CIAO2A, TUBB3, MITF, APOBEC3F, NOG, TUBB2A, EIF2S3B, RHBDF2, MMADHC, GLRX, SPG7, H2BC5, IFI27L1, FBXW9, UBE2H, ANXA8,
STUB1, CSTF1, MAMDC2, POLB, LGALS3BP, UBE2L6, HMOX1, DYNC2I1, NUAK1, TFB1M, NABP1, DDX47, PYCARD, COL5A1, AKR1C1, CRACR2B, SLC25A42, DNAAF11, DNAJB6, SLC25A43, YOD1, TM7SF2, CLDN1, KLC1, RAB32,
AKR1C4, BSCL2, NR3C2, CTXN1, RRAGC, NPHP1, CDK5R1, IRF9, PPM1H, RBMS1, ANKRD46, RER1, FLNC, IL10RB, CPOX, PKNOX2, TRIP4, PEX16, DYRK2, EZR, PLTP, DRC9, SSH3, TXNRD1, BRD3OS,
OCEL1, NGF, COMT, PTPRE, DYNLRB1, TCTN1, PLAT, EDN1, DLC1, PARP3, RAB40A, CYB5R1, NFATC2IP, PLXNB2, PDHB, TMEM9B, TGFB2, ANGPTL4, FUCA1, YJU2B, FAM107B, ALDOC, IQCK, MXD4, CCN2,
AGO2, FILIP1L, MCAT, H2BC13, TSC22D2, LYRM1, TIPARP, SLC25A24, FSTL3, ERCC2, BRSK1, PTPRF, GABARAPL3, NMT2, LZTR1, PDLIM5, NIT2, SLC20A2, HTATIP2, SPA17, MLLT11, WWC1, MBNL2, NAPB, IL1B,
LZTFL1, DPCD, STC1, AKR1C2, NEK11, HABP4, CMTM3, IFT38, RGS19, PTBP3, AP1M2, SCP2, PMEPA1, FLNB

Set: PMC5573726-41598 2017 10189 MOESM1 ESM.xlsx-miR-34c Up Reg genes-ILMN Gene
Study: PMC5573726
